Organism: Mus musculus
Source: miEAA, NPInter precursor

microRNAs (4):
- mmu-mir-132
- mmu-mir-150
- mmu-mir-212
- mmu-mir-214

microRNA set: NONMMUG038408
